rRNA catabolic process
Xenopus tropicalis, Gene Ontology annotations

The chemical reactions and pathways resulting in the breakdown of rRNA, ribosomal RNA, a structural constituent of ribosomes.

Identifier: GO:0016075
Synonyms: rRNA breakdown; rRNA catabolism; rRNA degradation
Parent terms: is a RNA catabolic process; is a rRNA metabolic process
Aspect: biological process
Evidence codes: IBA biological aspect of ancestor; IEA electronic annotation

Genes annotated directly (1):
- dis3 (DIS3 homolog, exosome endoribonuclease and 3'-5' exoribonuclease): acts upstream of or within, IEA | involved in, IBA

Genes annotated directly: involved in, IBA (8):
- dis3l (DIS3 like exosome 3'-5' exoribonuclease)
- exosc4 (exosome component 4)
- exosc7 (exosome component 7)
- xrn1 (5'-3' exoribonuclease 1)
- exosc9 (exosome component 9)
- exosc6 (exosome component 6)
- exosc8 (exosome component 8)
- exosc5 (exosome component 5)
